GO term: intracellularly gated calcium channel activity
Species: Gallus gallus
Database: Gene Ontology annotations
Description: Enables the transmembrane transfer of a calcium ion by a channel that opens when a specific intracellular ligand has been bound by the channel complex or one of its constituent parts.
Identifier: GO:0015278
Synonyms: calcium-release channel activity
Parent terms: is a intracellularly ligand-gated monoatomic ion channel activity; is a ligand-gated calcium channel activity
Child terms with annotated genes: inositol 1,4,5-trisphosphate-gated calcium channel activity (3); calcium-induced calcium release activity (4); NAADP-sensitive calcium-release channel activity (4)
Aspect: molecular function
Evidence codes: IBA biological aspect of ancestor; IEA electronic annotation

Genes annotated directly (1):
- TRPA1 (transient receptor potential cation channel subfamily A member 1): enables, IBA; IEA

Genes annotated directly: enables, IEA (6):
- ITPR1 (inositol 1,4,5-trisphosphate receptor type 1)
- ITPR2 (inositol 1,4,5-trisphosphate receptor type 2)
- RYR2 (ryanodine receptor 2)
- ITPR3 (inositol 1,4,5-trisphosphate receptor type 3)
- TRPM2 (transient receptor potential cation channel subfamily M member 2)
- RYR3 (ryanodine receptor 3)

Further genes annotated to more specific terms (6):
BNIP1, CATSPER4, LOC101748756, MCOLN1, MCOLN2, TPCN2
